PDE2A
Homo sapiens, miEAA, miRTarBase mature

microRNAs (6):
- hsa-let-7d-3p
- hsa-miR-5685
- hsa-miR-3619-3p
- hsa-miR-4690-3p
- hsa-miR-335-5p
- hsa-miR-192-5p
